negative regulation of response to cytokine stimulus (GO:0060761)
Homo sapiens, miEAA, GO Annotations mature

microRNAs (1):
- hsa-miR-138-5p
